# regulation of gene expression (GO:0010468) (part 1 of 2)

Organism: Homo sapiens
Source: miEAA, GO Annotations indirect mature

microRNAs (1716):
hsa-miR-4649-5p, hsa-miR-6502-3p, hsa-miR-376b-5p, hsa-miR-512-3p, hsa-miR-548k, hsa-miR-4749-5p, hsa-miR-765, hsa-miR-6732-5p, hsa-miR-8060, hsa-miR-548al, hsa-miR-6890-3p, hsa-miR-4703-5p, hsa-miR-330-5p, hsa-miR-874-3p, hsa-miR-210-3p, hsa-miR-135a-5p, hsa-miR-502-3p, hsa-miR-936, hsa-miR-548ah-5p, hsa-miR-6879-3p, hsa-miR-6888-5p, hsa-miR-580-3p, hsa-miR-4453, hsa-miR-6880-5p, hsa-miR-508-5p,
hsa-miR-6754-5p, hsa-miR-519e-5p, hsa-miR-4501, hsa-miR-642a-3p, hsa-miR-4640-5p, hsa-miR-3938, hsa-miR-522-5p, hsa-miR-6513-5p, hsa-miR-515-3p, hsa-miR-381-5p, hsa-miR-367-5p, hsa-miR-6866-5p, hsa-miR-6757-3p, hsa-miR-941, hsa-miR-134-5p, hsa-miR-3117-3p, hsa-miR-604, hsa-miR-767-5p, hsa-miR-138-1-3p, hsa-miR-1307-3p, hsa-miR-4484, hsa-miR-7973, hsa-miR-320d, hsa-miR-4286, hsa-miR-302d-5p,
hsa-miR-6877-5p, hsa-miR-4777-5p, hsa-miR-3128, hsa-miR-4457, hsa-miR-619-5p, hsa-miR-5006-3p, hsa-miR-4639-3p, hsa-miR-30b-5p, hsa-miR-513b-3p, hsa-miR-7161-5p, hsa-miR-6857-5p, hsa-miR-1296-3p, hsa-miR-3662, hsa-miR-4692, hsa-miR-6716-3p, hsa-miR-4446-5p, hsa-miR-3197, hsa-miR-625-3p, hsa-miR-8054, hsa-miR-375-3p, hsa-miR-5006-5p, hsa-miR-454-3p, hsa-miR-3122, hsa-miR-541-5p, hsa-miR-3152-5p,
hsa-miR-581, hsa-miR-4433b-3p, hsa-miR-18b-3p, hsa-miR-6771-5p, hsa-miR-605-5p, hsa-miR-4264, hsa-miR-16-2-3p, hsa-miR-3143, hsa-miR-7109-3p, hsa-miR-192-3p, hsa-miR-205-3p, hsa-miR-3167, hsa-miR-4644, hsa-miR-6822-3p, hsa-miR-6827-5p, hsa-miR-3688-3p, hsa-miR-5010-5p, hsa-miR-1912-3p, hsa-miR-6875-3p, hsa-miR-30b-3p, hsa-miR-149-3p, hsa-miR-1914-5p, hsa-miR-20b-5p, hsa-miR-1296-5p, hsa-miR-126-3p,
hsa-miR-4500, hsa-miR-362-3p, hsa-miR-3664-5p, hsa-miR-6805-5p, hsa-miR-6846-3p, hsa-miR-513c-5p, hsa-miR-3178, hsa-miR-3614-5p, hsa-miR-559, hsa-miR-3134, hsa-miR-3689d, hsa-miR-6807-5p, hsa-miR-7155-5p, hsa-miR-6516-5p, hsa-miR-7113-5p, hsa-miR-34b-3p, hsa-miR-758-3p, hsa-miR-6794-3p, hsa-miR-26b-5p, hsa-miR-6825-5p, hsa-miR-4781-3p, hsa-miR-6769a-3p, hsa-miR-4778-3p, hsa-miR-1298-5p, hsa-miR-3198,
hsa-miR-6085, hsa-miR-4661-3p, hsa-miR-3117-5p, hsa-miR-423-3p, hsa-miR-519b-3p, hsa-miR-6821-5p, hsa-miR-6798-3p, hsa-miR-6871-3p, hsa-miR-548ak, hsa-miR-4255, hsa-miR-4718, hsa-miR-1237-5p, hsa-miR-212-3p, hsa-miR-6074, hsa-miR-5001-5p, hsa-miR-605-3p, hsa-miR-6858-3p, hsa-miR-892c-5p, hsa-miR-4674, hsa-miR-99b-5p, hsa-miR-3164, hsa-miR-507, hsa-miR-1228-3p, hsa-miR-5692b, hsa-miR-130a-5p,
hsa-miR-8067, hsa-miR-1468-3p, hsa-miR-4733-5p, hsa-miR-345-3p, hsa-miR-6783-3p, hsa-miR-4478, hsa-miR-551b-3p, hsa-miR-4429, hsa-miR-6754-3p, hsa-miR-342-3p, hsa-miR-1249-5p, hsa-miR-148b-5p, hsa-miR-6796-5p, hsa-miR-571, hsa-miR-3922-3p, hsa-miR-5004-5p, hsa-miR-5089-3p, hsa-miR-7152-5p, hsa-miR-103a-2-5p, hsa-miR-363-3p, hsa-miR-548g-3p, hsa-miR-7110-3p, hsa-miR-489-3p, hsa-miR-526b-3p, hsa-miR-3908,
hsa-miR-4711-3p, hsa-miR-6718-5p, hsa-miR-29a-5p, hsa-miR-181b-5p, hsa-miR-190b-5p, hsa-miR-28-5p, hsa-miR-5007-5p, hsa-miR-6821-3p, hsa-miR-6843-3p, hsa-miR-548as-3p, hsa-miR-19b-2-5p, hsa-miR-4714-5p, hsa-miR-429, hsa-miR-520c-3p, hsa-miR-371a-5p, hsa-miR-4471, hsa-miR-492, hsa-miR-181a-3p, hsa-miR-3606-3p, hsa-miR-4531, hsa-miR-4724-5p, hsa-miR-222-3p, hsa-miR-1245a, hsa-miR-32-5p, hsa-miR-140-5p,
hsa-miR-4306, hsa-miR-378j, hsa-miR-500b-5p, hsa-miR-509-3-5p, hsa-miR-6730-3p, hsa-miR-548x-3p, hsa-miR-4705, hsa-miR-4499, hsa-miR-6808-5p, hsa-miR-3153, hsa-miR-196b-5p, hsa-miR-522-3p, hsa-miR-8061, hsa-miR-3529-5p, hsa-miR-1295b-5p, hsa-miR-645, hsa-miR-4744, hsa-miR-3123, hsa-miR-6777-5p, hsa-miR-519e-3p, hsa-miR-3622a-3p, hsa-miR-876-5p, hsa-miR-6809-3p, hsa-miR-6860, hsa-miR-4695-3p,
hsa-miR-1225-3p, hsa-miR-6731-3p, hsa-miR-4522, hsa-miR-6728-3p, hsa-miR-548at-3p, hsa-miR-3692-5p, hsa-miR-5094, hsa-miR-4789-3p, hsa-miR-548as-5p, hsa-miR-595, hsa-miR-1262, hsa-miR-488-5p, hsa-miR-3147, hsa-miR-7110-5p, hsa-miR-1227-3p, hsa-miR-452-5p, hsa-miR-3192-3p, hsa-miR-578, hsa-miR-3714, hsa-miR-15b-5p, hsa-miR-4701-3p, hsa-miR-411-3p, hsa-miR-7156-5p, hsa-miR-33b-3p, hsa-miR-5186,
hsa-miR-193b-3p, hsa-miR-548ay-3p, hsa-miR-6864-3p, hsa-miR-627-5p, hsa-miR-6734-5p, hsa-miR-4736, hsa-miR-5187-5p, hsa-miR-497-5p, hsa-miR-3943, hsa-miR-4701-5p, hsa-miR-5047, hsa-miR-3682-3p, hsa-miR-548ae-5p, hsa-miR-302a-5p, hsa-miR-3187-3p, hsa-miR-3151-5p, hsa-miR-4271, hsa-miR-4421, hsa-miR-3672, hsa-miR-1324, hsa-let-7b-5p, hsa-miR-451a, hsa-miR-105-5p, hsa-miR-412-3p, hsa-miR-580-5p,
hsa-miR-129-2-3p, hsa-miR-122b-5p, hsa-miR-8070, hsa-miR-421, hsa-miR-6784-3p, hsa-miR-371a-3p, hsa-miR-4769-3p, hsa-miR-3935, hsa-miR-151a-3p, hsa-miR-6870-5p, hsa-miR-187-5p, hsa-miR-3190-5p, hsa-miR-219b-3p, hsa-miR-216a-3p, hsa-miR-152-3p, hsa-miR-670-5p, hsa-miR-5090, hsa-miR-7111-5p, hsa-miR-4803, hsa-miR-4732-5p, hsa-miR-7846-3p, hsa-miR-513a-5p, hsa-miR-1537-5p, hsa-miR-4756-5p, hsa-miR-6080,
hsa-miR-548z, hsa-miR-548ao-5p, hsa-miR-6832-5p, hsa-miR-193b-5p, hsa-miR-766-5p, hsa-miR-661, hsa-miR-6817-3p, hsa-miR-6746-5p, hsa-miR-5189-5p, hsa-miR-644a, hsa-miR-3692-3p, hsa-miR-8064, hsa-miR-6715b-5p, hsa-miR-4465, hsa-miR-362-5p, hsa-miR-5692c, hsa-miR-4782-5p, hsa-miR-6834-5p, hsa-miR-4293, hsa-miR-4283, hsa-let-7f-1-3p, hsa-miR-6801-3p, hsa-miR-1294, hsa-miR-4481, hsa-miR-548p,
hsa-miR-216a-5p, hsa-miR-649, hsa-miR-1538, hsa-miR-877-3p, hsa-miR-642a-5p, hsa-miR-8052, hsa-miR-6803-5p, hsa-miR-552-5p, hsa-miR-451b, hsa-miR-6865-5p, hsa-miR-5192, hsa-miR-153-5p, hsa-miR-3689c, hsa-miR-23a-3p, hsa-miR-4774-3p, hsa-miR-1264, hsa-miR-4659b-3p, hsa-miR-6744-3p, hsa-miR-5587-5p, hsa-miR-6736-3p, hsa-miR-6508-5p, hsa-miR-3157-5p, hsa-miR-338-3p, hsa-miR-4671-3p, hsa-miR-374b-3p,
hsa-miR-4664-5p, hsa-miR-6747-3p, hsa-miR-208a-3p, hsa-miR-4737, hsa-miR-2116-3p, hsa-miR-4432, hsa-miR-4422, hsa-miR-198, hsa-miR-4793-5p, hsa-miR-6879-5p, hsa-miR-208b-5p, hsa-miR-510-5p, hsa-miR-4314, hsa-miR-6720-5p, hsa-miR-548c-5p, hsa-miR-100-3p, hsa-miR-548o-5p, hsa-miR-497-3p, hsa-miR-424-3p, hsa-miR-342-5p, hsa-miR-499a-5p, hsa-miR-6073, hsa-miR-574-3p, hsa-miR-6779-3p, hsa-miR-2392,
hsa-miR-2467-5p, hsa-miR-16-1-3p, hsa-miR-6127, hsa-miR-20a-5p, hsa-miR-3688-5p, hsa-miR-6846-5p, hsa-miR-204-3p, hsa-miR-484, hsa-miR-4668-5p, hsa-miR-137-3p, hsa-miR-6738-3p, hsa-miR-3675-3p, hsa-miR-4795-3p, hsa-miR-4762-5p, hsa-miR-3619-5p, hsa-miR-1273h-3p, hsa-miR-3135a, hsa-miR-3916, hsa-miR-576-3p, hsa-let-7g-3p, hsa-miR-6851-5p, hsa-miR-297, hsa-miR-15a-3p, hsa-miR-4279, hsa-miR-450b-5p,
hsa-miR-6889-3p, hsa-miR-520b-3p, hsa-miR-6812-3p, hsa-miR-3135b, hsa-miR-4667-5p, hsa-miR-634, hsa-miR-6731-5p, hsa-miR-1915-3p, hsa-miR-449a, hsa-miR-550a-3p, hsa-miR-4269, hsa-miR-3691-5p, hsa-miR-7515, hsa-miR-6880-3p, hsa-miR-504-5p, hsa-miR-4482-5p, hsa-miR-1273h-5p, hsa-miR-498-5p, hsa-miR-33b-5p, hsa-miR-1260a, hsa-miR-1470, hsa-miR-3074-5p, hsa-miR-6795-5p, hsa-miR-4262, hsa-miR-106b-5p,
hsa-miR-509-5p, hsa-miR-5590-5p, hsa-miR-574-5p, hsa-miR-6129, hsa-miR-545-5p, hsa-miR-5682, hsa-miR-6499-3p, hsa-miR-133a-5p, hsa-miR-6833-3p, hsa-miR-556-5p, hsa-miR-1287-3p, hsa-miR-3150a-3p, hsa-miR-4638-5p, hsa-miR-380-3p, hsa-miR-1322, hsa-miR-373-5p, hsa-miR-147a, hsa-miR-1321, hsa-miR-5696, hsa-miR-4445-3p, hsa-miR-30a-5p, hsa-miR-744-5p, hsa-miR-4796-3p, hsa-miR-524-5p, hsa-miR-106a-5p,
hsa-miR-7855-5p, hsa-miR-7978, hsa-miR-5197-3p, hsa-miR-6131, hsa-miR-4799-5p, hsa-miR-637, hsa-miR-3163, hsa-miR-3976, hsa-miR-630, hsa-miR-221-5p, hsa-miR-4538, hsa-miR-383-5p, hsa-miR-4530, hsa-miR-2052, hsa-miR-3149, hsa-miR-1305, hsa-miR-3150a-5p, hsa-miR-1295b-3p, hsa-miR-6755-5p, hsa-miR-301b-3p, hsa-miR-199b-5p, hsa-miR-4323, hsa-miR-876-3p, hsa-miR-127-5p, hsa-miR-7976,
hsa-miR-543, hsa-miR-214-3p, hsa-miR-3156-3p, hsa-miR-665, hsa-miR-4782-3p, hsa-miR-7109-5p, hsa-miR-9-5p, hsa-miR-500a-5p, hsa-miR-575, hsa-let-7b-3p, hsa-miR-3940-3p, hsa-miR-4768-3p, hsa-miR-6501-5p, hsa-miR-4515, hsa-miR-128-3p, hsa-miR-1291, hsa-miR-106b-3p, hsa-miR-4423-5p, hsa-miR-6755-3p, hsa-miR-548bb-5p, hsa-miR-1224-5p, hsa-miR-615-3p, hsa-miR-1343-3p, hsa-miR-1224-3p, hsa-miR-361-5p,
hsa-let-7e-5p, hsa-miR-6894-5p, hsa-miR-764, hsa-miR-802, hsa-miR-4327, hsa-miR-7153-5p, hsa-miR-942-3p, hsa-miR-548ap-5p, hsa-miR-6878-3p, hsa-miR-4448, hsa-miR-548aw, hsa-miR-6835-3p, hsa-miR-6770-5p, hsa-miR-199a-3p, hsa-miR-6883-5p, hsa-miR-7704, hsa-miR-4682, hsa-miR-1299, hsa-miR-146a-3p, hsa-miR-6805-3p, hsa-miR-541-3p, hsa-miR-15a-5p, hsa-miR-7847-3p, hsa-miR-4326, hsa-miR-190a-5p,
hsa-miR-206, hsa-miR-6887-3p, hsa-miR-200c-5p, hsa-miR-5684, hsa-miR-518e-5p, hsa-miR-6797-5p, hsa-miR-4784, hsa-miR-655-3p, hsa-miR-33a-3p, hsa-miR-6506-5p, hsa-miR-6134, hsa-miR-25-3p, hsa-miR-1910-3p, hsa-miR-873-3p, hsa-miR-518d-5p, hsa-miR-203b-5p, hsa-miR-4287, hsa-miR-4804-3p, hsa-miR-6815-5p, hsa-miR-519a-3p, hsa-miR-4258, hsa-miR-7160-3p, hsa-miR-3176, hsa-miR-184, hsa-miR-1245b-3p,
hsa-miR-6867-5p, hsa-miR-548ar-5p, hsa-miR-664a-5p, hsa-miR-5691, hsa-miR-6741-5p, hsa-miR-4524b-5p, hsa-miR-151a-5p, hsa-miR-8089, hsa-let-7g-5p, hsa-miR-301a-3p, hsa-miR-4802-3p, hsa-miR-4307, hsa-miR-542-3p, hsa-miR-3192-5p, hsa-miR-6734-3p, hsa-let-7f-5p, hsa-miR-1277-5p, hsa-miR-3680-3p, hsa-miR-107, hsa-miR-4691-3p, hsa-miR-6853-3p, hsa-miR-148b-3p, hsa-miR-7849-3p, hsa-miR-4650-3p, hsa-miR-4256,
hsa-miR-4646-5p, hsa-miR-4763-3p, hsa-miR-6887-5p, hsa-miR-6785-5p, hsa-miR-6849-5p, hsa-miR-6800-5p, hsa-miR-382-3p, hsa-miR-6788-5p, hsa-miR-2115-5p, hsa-miR-548ad-3p, hsa-miR-495-3p, hsa-miR-1289, hsa-miR-3137, hsa-miR-1287-5p, hsa-miR-3141, hsa-miR-4709-3p, hsa-miR-570-3p, hsa-miR-4638-3p, hsa-miR-31-5p, hsa-miR-92b-5p, hsa-miR-548an, hsa-miR-608, hsa-miR-6795-3p, hsa-miR-523-5p, hsa-miR-4665-5p,
hsa-miR-4677-3p, hsa-miR-328-3p, hsa-miR-1226-5p, hsa-miR-92b-3p, hsa-miR-4438, hsa-miR-652-3p, hsa-miR-3129-3p, hsa-miR-4740-3p, hsa-miR-1266-3p, hsa-miR-6130, hsa-miR-125b-5p, hsa-miR-483-5p, hsa-miR-3615, hsa-miR-4786-5p, hsa-miR-769-3p, hsa-miR-373-3p, hsa-miR-5011-5p, hsa-miR-593-3p, hsa-miR-4460, hsa-miR-3941, hsa-miR-6765-5p, hsa-miR-302e, hsa-miR-27a-3p, hsa-miR-1236-3p, hsa-miR-143-3p,
hsa-miR-4717-5p, hsa-miR-3977, hsa-miR-587, hsa-miR-5589-3p, hsa-miR-8066, hsa-miR-3140-3p, hsa-miR-8085, hsa-miR-1238-3p, hsa-miR-302c-3p, hsa-miR-4683, hsa-miR-191-5p, hsa-miR-6874-3p, hsa-miR-6852-5p, hsa-miR-376a-5p, hsa-miR-4280, hsa-miR-6804-5p, hsa-miR-29a-3p, hsa-miR-485-5p, hsa-miR-548bb-3p, hsa-miR-4325, hsa-miR-378a-3p, hsa-miR-6856-3p, hsa-miR-4639-5p, hsa-miR-711, hsa-miR-586,
hsa-miR-519d-5p, hsa-miR-4668-3p, hsa-miR-5584-3p, hsa-miR-376a-3p, hsa-miR-6801-5p, hsa-miR-128-1-5p, hsa-miR-3065-5p, hsa-miR-1825, hsa-miR-526a-5p, hsa-miR-532-3p, hsa-miR-5681b, hsa-miR-889-5p, hsa-miR-3173-3p, hsa-miR-5585-5p, hsa-miR-4480, hsa-miR-6891-3p, hsa-miR-3926, hsa-miR-130a-3p, hsa-miR-6791-3p, hsa-miR-6744-5p, hsa-miR-3613-3p, hsa-miR-3929, hsa-miR-296-5p, hsa-miR-4685-3p, hsa-miR-6818-5p,
hsa-miR-6747-5p, hsa-miR-548y, hsa-miR-4797-5p, hsa-miR-100-5p, hsa-miR-4469, hsa-miR-3927-3p, hsa-miR-8087, hsa-miR-371b-3p, hsa-miR-650, hsa-miR-4738-3p, hsa-miR-125a-3p, hsa-miR-6799-5p, hsa-let-7i-5p, hsa-miR-4277, hsa-miR-6828-3p, hsa-miR-4276, hsa-miR-6126, hsa-miR-6811-3p, hsa-miR-3065-3p, hsa-miR-5690, hsa-miR-548f-3p, hsa-miR-548i, hsa-miR-4524a-5p, hsa-miR-22-5p, hsa-miR-583,
hsa-miR-130b-5p, hsa-miR-6831-5p, hsa-miR-3156-5p, hsa-miR-761, hsa-miR-548am-3p, hsa-miR-6865-3p, hsa-miR-217-5p, hsa-miR-4452, hsa-miR-3921, hsa-miR-1297, hsa-miR-3118, hsa-miR-3671, hsa-miR-183-3p, hsa-miR-548ax, hsa-let-7i-3p, hsa-miR-548aq-3p, hsa-miR-376c-5p, hsa-miR-6864-5p, hsa-miR-5692a, hsa-miR-6766-5p, hsa-miR-4772-5p, hsa-miR-411-5p, hsa-miR-4517, hsa-miR-193a-5p, hsa-miR-5003-5p,
hsa-miR-548n, hsa-miR-6766-3p, hsa-miR-6820-3p, hsa-miR-4783-5p, hsa-miR-548am-5p, hsa-miR-3942-5p, hsa-miR-5088-5p, hsa-miR-4524b-3p, hsa-miR-4706, hsa-miR-6071, hsa-miR-181a-5p, hsa-miR-3934-3p, hsa-miR-92a-1-5p, hsa-miR-6124, hsa-miR-26a-5p, hsa-miR-584-3p, hsa-miR-7977, hsa-miR-200b-3p, hsa-miR-766-3p, hsa-miR-638, hsa-miR-4751, hsa-miR-4649-3p, hsa-miR-2355-5p, hsa-miR-4703-3p, hsa-miR-5681a,
hsa-miR-3942-3p, hsa-miR-197-3p, hsa-miR-3944-5p, hsa-miR-6869-5p, hsa-miR-5571-5p, hsa-miR-6783-5p, hsa-miR-3690, hsa-miR-623, hsa-miR-548av-5p, hsa-miR-567, hsa-miR-3652, hsa-miR-196a-3p, hsa-miR-6848-5p, hsa-miR-548h-5p, hsa-miR-5697, hsa-miR-3928-3p, hsa-miR-6765-3p, hsa-miR-6802-5p, hsa-miR-548ar-3p, hsa-miR-21-5p, hsa-miR-3689a-3p, hsa-miR-1293, hsa-miR-216b-5p, hsa-miR-548b-3p, hsa-miR-4676-5p,
hsa-miR-365a-5p, hsa-miR-1180-3p, hsa-miR-503-3p, hsa-miR-4491, hsa-miR-425-5p, hsa-miR-7111-3p, hsa-miR-6807-3p, hsa-miR-610, hsa-miR-6511a-5p, hsa-miR-6735-5p, hsa-miR-4693-3p, hsa-miR-1233-5p, hsa-miR-6845-3p, hsa-miR-6514-3p, hsa-miR-370-3p, hsa-miR-299-3p, hsa-miR-4436b-3p, hsa-miR-548at-5p, hsa-miR-6849-3p, hsa-miR-4745-3p, hsa-miR-506-5p, hsa-miR-3661, hsa-miR-5197-5p, hsa-miR-4319, hsa-miR-331-3p,
hsa-miR-4659a-3p, hsa-miR-5584-5p, hsa-miR-3191-5p, hsa-miR-4470, hsa-miR-4748, hsa-miR-18a-3p, hsa-miR-144-3p, hsa-miR-3925-5p, hsa-miR-561-3p, hsa-miR-337-3p, hsa-miR-17-5p, hsa-miR-4474-3p, hsa-miR-320b, hsa-miR-2110, hsa-miR-4720-3p, hsa-miR-3663-3p, hsa-miR-4310, hsa-miR-211-5p, hsa-miR-3648, hsa-miR-548ae-3p, hsa-miR-2054, hsa-miR-205-5p, hsa-miR-4753-3p, hsa-miR-1181, hsa-miR-3189-3p,
hsa-miR-6885-3p, hsa-miR-3681-5p, hsa-miR-4483, hsa-miR-4755-3p, hsa-miR-2909, hsa-miR-126-5p, hsa-miR-381-3p, hsa-miR-4487, hsa-miR-6862-3p, hsa-miR-3609, hsa-miR-532-5p, hsa-miR-6836-3p, hsa-miR-762, hsa-miR-363-5p, hsa-miR-4524a-3p, hsa-miR-500b-3p, hsa-miR-7-5p, hsa-miR-329-3p, hsa-miR-2117, hsa-miR-21-3p, hsa-miR-4731-5p, hsa-miR-6814-5p, hsa-miR-4722-3p, hsa-miR-4458, hsa-miR-6515-3p,
hsa-miR-4298, hsa-miR-199a-5p, hsa-miR-424-5p, hsa-miR-3138, hsa-miR-548au-3p, hsa-miR-1271-3p, hsa-miR-548ab, hsa-miR-1226-3p, hsa-miR-6729-3p, hsa-miR-6513-3p, hsa-miR-1-3p, hsa-miR-4694-5p, hsa-miR-496, hsa-miR-4254, hsa-miR-4290, hsa-miR-18b-5p, hsa-miR-526b-5p, hsa-miR-323b-3p, hsa-miR-6787-5p, hsa-miR-1286, hsa-miR-6739-5p, hsa-miR-7162-3p, hsa-miR-338-5p, hsa-miR-3681-3p, hsa-miR-6749-3p
